Cell type: Thyrotrope, Pituitary
Species: Homo sapiens
Database: CellMarker 2.0
Cell Ontology: CL:0002488
Papers: Single nucleus transcriptome and chromatin accessibility of postmortem human pituitaries reveal diverse stem cell regulatory mechanisms. Cell reports 2022 (PMID 35263594)
Tissue: Pituitary
Condition: normal

Marker genes (1):
- DIO2 (iodothyronine deiodinase 2): experiment (PMID 35263594)
